Relations of Homo sapiens RASA4 in MSigDB transcription factor motif sets, through Pathway Commons

RASA4 has its expression controlled by ESR1; MAZ; RORA; SP1.